Organism: Homo sapiens
Source: Enrichr library Rare Diseases AutoRIF Gene Lists
Set type: genes associated with a disease
Resource: https://amp.pharm.mssm.edu/geneshot/

Genes (116):
ACTA1 ADAMTSL2 AGA ARC BICD2 C2 C3 C5 C7 CA2 CAST CHIA CHRNA1 CHRNB1 CHRND CHRNE CHRNG CHST14 CHST3 CLCN1 CNTNAP1 COIL COL12A1 COL1A1 COL1A2
COL6A1 COL6A2 COL6A3 CRLF1 DMD DNAJB6 DNM2 DPAGT1 DYNC1H1 ECEL1 EGF ERCC6 ERCC8 ERG FBN1 FBN2 FGFR2 FHL1 FKBP10 FKRP FKTN GBE1 GLE1 GPI HP
HRAS IGHMBP2 ITGA7 KAT6B KIT LAMA2 LMNA MAL MCC MMD MMP2 MTM1 MYBPC1 MYH2 MYH3 MYH7 MYH8 NALCN NAV1 NEB NF1 PALM PAM PEX7 PIEZO2
PIGA PIP PLEC PLOD2 POLE POMGNT1 POMT1 POMT2 POR PTER RAB18 RAB3GAP1 RAPSN REN RYR1 RYR2 RYR3 SCARF2 SCN4A SELENON SLC29A3 SMN1 STRAP SYNE1 TBC1D20
TGFB1 TNNC2 TNNI2 TNNT3 TPM2 TPM3 TRIP4 TRPV4 TTN UBA1 UTRN VCP VIPAS39 VPS33B ZC4H2 ZMPSTE24

Gene list: Congenital contractures
